Organism: Homo sapiens
Source: Enrichr library Transcription Factor PPIs
Set type: proteins that physically interact with the named protein or belong to its complex

Genes (65):
- AKT1 (AKT serine/threonine kinase 1)
- BRD1 (bromodomain containing 1)
- CBFA2T2 (CBFA2/RUNX1 partner transcriptional co-repressor 2)
- CBFA2T3 (CBFA2/RUNX1 partner transcriptional co-repressor 3)
- CDK1 (cyclin dependent kinase 1)
- CDK9 (cyclin dependent kinase 9)
- CHD3 (chromodomain helicase DNA binding protein 3)
- CHD4 (chromodomain helicase DNA binding protein 4)
- CRK (CRK proto-oncogene, adaptor protein)
- CTSC (cathepsin C)
- DBR1 (debranching RNA lariats 1)
- DDB1 (damage specific DNA binding protein 1)
- DRG1 (developmentally regulated GTP binding protein 1)
- ELSPBP1 (epididymal sperm binding protein 1)
- EP300 (EP300 lysine acetyltransferase)
- GATA1 (GATA binding protein 1)
- GATA2 (GATA binding protein 2)
- GATA3 (GATA binding protein 3)
- GSK3B (glycogen synthase kinase 3 beta)
- HDAC1 (histone deacetylase 1)
- HDAC2 (histone deacetylase 2)
- HOXB9 (homeobox B9)
- KAT2B (lysine acetyltransferase 2B)
- KDM1A (lysine demethylase 1A)
- LDB1 (LIM domain binding 1)
- LMO1 (LIM domain only 1)
- LMO2 (LIM domain only 2)
- LMO3 (LIM domain only 3)
- LYL1 (LYL1 basic helix-loop-helix family member)
- MAP2K1 (mitogen-activated protein kinase kinase 1)
- MAPK3 (mitogen-activated protein kinase 3)
- NAB2 (NGFI-A binding protein 2)
- NCAPG2 (non-SMC condensin II complex subunit G2)
- PARP1 (poly(ADP-ribose) polymerase 1)
- PLB1 (phospholipase B1)
- PRKACA (protein kinase cAMP-activated catalytic subunit alpha)
- PRKCQ (protein kinase C theta)
- RB1 (RB transcriptional corepressor 1)
- RBBP7 (RB binding protein 7, chromatin remodeling factor)
- RCC1 (regulator of chromosome condensation 1)
- RCD1 (retinal cone dystrophy 1)
- RCOR1 (REST corepressor 1)
- RCOR2 (REST corepressor 2)
- RPN1 (ribophorin I)
- RPS6KA3 (ribosomal protein S6 kinase A3)
- RUNX1 (RUNX family transcription factor 1)
- SATB1 (SATB homeobox 1)
- SKP2 (S-phase kinase associated protein 2)
- SP1 (Sp1 transcription factor)
- SSBP1 (single stranded DNA binding protein 1)
- SSBP2 (single stranded DNA binding protein 2)
- SSBP3 (single stranded DNA binding protein 3)
- STUB1 (STIP1 homology and U-box containing protein 1)
- SUPT16H (SPT16 homolog, facilitates chromatin remodeling subunit)
- SUV39H1 (SUV39H1 histone lysine methyltransferase)
- TCF12 (transcription factor 12)
- TCF3 (transcription factor 3)
- TCF4 (transcription factor 4)
- TOP1 (DNA topoisomerase I)
- TRIM27 (tripartite motif containing 27)
- TRIM33 (tripartite motif containing 33)
- TRRAP (transformation/transcription domain associated protein)
- UBC (ubiquitin C)
- XRCC6 (X-ray repair cross complementing 6)
- ZHX1 (zinc fingers and homeoboxes 1)

Set: TAL1
